# GO0031307 integral to mitochondrial outer membrane

Organism: Rattus norvegicus
Source: miEAA, miRWalk GO mature

microRNAs (1):
- rno-miR-145-5p
